IRF3 (interferon regulatory factor 3)
Homo sapiens, ChEA3 tissue library, innate immunity

Content: genes co-expressed with the factor in samples of this tissue

Co-expressed genes (300):
EIF3G NADSYN1 BRICD5 TADA3 TRAPPC12 STXBP2 KIAA2013 TRABD PCP2 PHKG2 MVB12A GRK2 TBC1D22A BABAM1 TSC22D4 INO80E POLR2E PPCDC TUBGCP2 RPL8 CCDC61 ANKRD13D DOK1 NMRAL1 RPS6KB2
SH3BP1 SYNGR2 MPG HEXD VPS28 PGP CPSF1 NSUN5 ARPC4 AGPAT2 PSMG3 RNPEPL1 LYL1 SLC39A4 STYXL1 MRPL34 NME3 TWF2 LYPLA2 ALDH16A1 ZNF524 ZFYVE19 PTGES2 CSNK2B ARL6IP4
UQCC3 LRCH4 NAA10 ASPSCR1 NDUFS3 DNAJC4 CSNK1G2 SYMPK SHARPIN USP20 HDAC10 AIP MRPL38 GLI4 RFXANK NUDT18 NELFB PICK1 RPL18 NAGPA POLD1 CORO1B UNC13D JTB CXXC1
PYM1 GPS1 ATP5F1D WIPI2 SNAPC2 MIGA2 C11orf98 ZNF511 GPAA1 PGLS EIF3K DGUOK REEP4 ARRDC1 PRR13 TAFAZZIN BORCS6 ARHGAP45 MRPL4 SLC39A3 TARBP2 FCSK DAGLB SPSB3 TMEM141
NUDT22 COPE LIMD2 PNPLA2 TXN2 SCRN2 RPL13A EOLA1 NOSIP SSBP4 RABL6 SIPA1 RNF166 APEH RIN1 CAPS STX10 UBA52 POLD4 SSNA1 MPST BRAT1 MAP1S EML3 ABHD11
ARHGAP4 QARS FBXW5 NDUFV1 URM1 WAS PSTPIP1 ZFPL1 VAMP8 ZFTRAF1 POLL RPL29 ZDHHC12 RHOT2 B3GAT3 TPRN ADCK5 TP53I13 ARHGAP9 ILK NDUFS8 RAB4B RANGRF MRPL2 NR1H2
MOB3A DOK2 IGFLR1 ZSWIM9 PFN1 MRPS34 SCNM1 PPP1R35 PPP6R1 CCDC88B C16orf86 RPS10 TTC7A TLE5 TEDC1 CORO7 PYCR2 VPS51 TMEM102 RPUSD3 B3GALT4 RGS19 TMEM219 KXD1 TIMM17B
EME2 UPK3BL1 CASTOR1 TMUB1 FNDC10 SASH3 CCDC85B INTS1 SLC12A9 SSU72 DDT AUP1 DHPS MEA1 PITPNM1 SLC25A39 PTPA SAP25 PPP1R7 REX1BD BRMS1 NSMCE1 STK32C DEDD2 KRTCAP2
COQ4 EXOC3 APOBR EDF1 SCAND1 GPX4 RASSF7 SLC26A6 MRPL28 ARPC1B SSH3 NUP85 C19orf53 RPUSD1 RASAL3 FASTK IMPDH1 PNKP BCAT2 B4GALT7 TEX264 RNASEK METTL17 PIH1D1 EEF1D
PMF1 MRPS15 VPS16 CHKB KLHDC3 SPHK2 TST RALY IDH3B CAPN1 GNB2 MLST8 RAB1B ABHD8 PMPCA ARMC7 MAP4K2 BCL2L12 AL513523.1 AL513523.2 MYO18A D2HGDH NDUFB10 RPL18A OAZ1
FLYWCH2 ZFAND2B BCKDK SMIM20 ZNF768 GPSM3 ARHGEF1 OTUB1 C14orf119 GFER ARHGAP30 SLX1A ATP5MC2 CHCHD1 SHKBP1 MBD3 ANAPC2 GSTP1 SLC5A10 KLF16 AURKAIP1 RFNG DPM2 DGKZ RPS11
ZBTB48 DCAF15 UBL7 ATF6B MAP3K11 OXLD1 NT5C PUSL1 TCTA PEX6 NCF4 CSK EDC4 CLPP RNH1 DUS1L TNK2 SLC66A2 STAT6 BBLN TMC6 FAU PAXX HPS1 LSM10
